Organism: Homo sapiens
Source: Enrichr library COMPARTMENTS Curated 2025
Set type: proteins located in a subcellular compartment
Resource: https://compartments.jensenlab.org/Search

Genes (16):
- DDX42 (DEAD-box helicase 42)
- LSM7 (LSM7 homolog, U6 small nuclear RNA and mRNA degradation associated)
- LUC7L (LUC7 like)
- LUC7L2 (LUC7 like 2, pre-mRNA splicing factor)
- LUC7L3 (LUC7 like 3 pre-mRNA splicing factor)
- PRPF39 (pre-mRNA processing factor 39)
- PRPF40A (pre-mRNA processing factor 40A)
- PRPF40B (pre-mRNA processing factor 40B)
- SF3A1 (splicing factor 3a subunit 1)
- SF3A2 (splicing factor 3a subunit 2)
- SF3B1 (splicing factor 3b subunit 1)
- SNRNP70 (small nuclear ribonucleoprotein U1 subunit 70)
- SNRPB (small nuclear ribonucleoprotein polypeptides B and B1)
- SNRPG (small nuclear ribonucleoprotein polypeptide G)
- SNRPN (small nuclear ribonucleoprotein polypeptide N)
- U2AF2 (U2 small nuclear RNA auxiliary factor 2)

Set: U2-TYPE PRESPLICEOSOME
